Organism: Saccharomyces cerevisiae S288C
Source: Gene Ontology annotations
Aspect: molecular function
Evidence codes: IBA biological aspect of ancestor; IDA direct assay

Genes annotated directly (2):
- IRC24 (sepiapterin reductase family protein IRC24): enables, IDA PMID:11796169; IBA
- NRE1 (sepiapterin reductase family protein): enables, IBA

Further genes annotated to more specific terms (3):
- BNA4 (kynurenine 3-monooxygenase)
- FRE7 (putative ferric-chelate reductase)
- AIM14 (putative metalloreductase)

GO term: oxidoreductase activity, acting on NAD(P)H, oxygen as acceptor
Catalysis of an oxidation-reduction (redox) reaction in which NADH or NADPH acts as a hydrogen or electron donor and reduces an oxygen molecule.
Identifier: GO:0050664
Parent terms: is a oxidoreductase activity, acting on NAD(P)H
Child terms with annotated genes: NAD(P)H oxidase H2O2-forming activity (1); superoxide-generating NAD(P)H oxidase activity (2)
